ZKSCAN8 (zinc finger with KRAB and SCAN domains 8)
Homo sapiens, ChEA3 tissue library, circulatory

Content: genes co-expressed with the factor in samples of this tissue

Co-expressed genes (300):
SOS1, UBXN7, MED13L, CREB1, NCOA3, BICRAL, PJA2, PIAS1, TMEM106B, TRIM33, ZDHHC17, USF3, TTBK2, ZNF780B, ZNF621, AKAP11, MED13, PCNX1, RAB11FIP2, ZMYM2, TAOK1, UBN2, CHIC1, MYO9A, MKLN1,
ZNF224, PPM1A, SBF2, GATAD1, HELZ, EPM2AIP1, CARF, ZNF605, MAML2, CPLANE1, PEAK1, JAK2, PBX1, NF1, HECTD2, EPS15, SP3, PIKFYVE, KMT2A, MBTD1, MBD5, DICER1, POU2F1, SETD5, PPIP5K2,
TET2, ZNF445, KAT6B, KANSL1L, MON2, ZNF780A, ZBTB44, SMAD4, VAMP4, BLTP1, NFAT5, DCUN1D4, FBXL4, NR2C2, NPHP3, SLC25A36, KMT2C, ZNF37A, PTEN, ARID2, TENT2, OGT, ZNF441, MLLT10, NCOA2,
FER, NUFIP2, POLK, NSD3, AEBP2, PTAR1, NEK1, NHLRC3, PIK3CA, CREBZF, LATS1, CHD9, SNX13, RCOR3, ZC3H11A, RNF217, OXR1, REV3L, PIK3C3, HACE1, ARHGEF6, ZNF529, WDR19, FOXN3, DBT,
SHPRH, BMS1P1, ATXN1, TAPT1, RBM12B, RUFY3, ZNF280D, CLASP1, ACAP2, GOLGA8N, CCSER2, SECISBP2L, RP11-504P24.3, PDS5B, CLOCK, TBL1XR1, PURA, LRIG2, ARIH1, MINDY2, FBXL3, KRABD5, KIAA0825, ZNF75D, DMTF1,
SLC35A3, POLI, S100PBP, BRWD1, SCAF11, BBX, ATXN7, WAC, STXBP4, CTDSPL2, ZBTB41, CDK19, ABRAXAS1, AGO4, ZNF615, SESTD1, RUFY2, BAZ2B, DDX17, RBM33, CNTLN, ZNF626, MYSM1, TASOR, SSBP2,
DCAF10, ZSCAN30, POGZ, SMAD5, DMXL1, PPP1R12A, XRN1, PHC3, ATF2, ZNF546, CCDC171, SP1, ATRX, USP34, VPS13B, ZHX1, ZYG11B, PFN1P2, GK5, ZNF470, GAB1, CACUL1, KCNT2, WNK1, EMSY,
FBXL20, VPS54, ARHGEF9, FBXO3, PYGO1, NCOA1, TMEM260, BTAF1, FAM13B, PRDM5, ZNF37BP, ZBTB37, BMP2K, ZNF25, RBAK, CFAP69, LNPEP, SOS2, STK33, ARID1B, PDXDC2P, ZNF638, USP49, SPEF2, MBNL2,
SMARCA2, ZFYVE16, RASA1, PHIP, WHAMMP2, MLH3, SPOPL, DDHD1, ASPA, EFCAB6, AFF4, CCDC144A, ZFC3H1, PUM2, AGL, TMEM168, EFHC1, TRPM7, FMR1, ZNF160, CA5B, AGO3, TSC1, RAD50, ZNF12,
DNAJB14, ZNF318, ZNF264, TET1, ZFP14, RIC1, SCAI, SPG11, ANKRD17, ATF7IP, ALG10B, TTC39B, LRP6, ALMS1, LRRC58, ZNF510, ERVW-1, JMY, USP33, CAPS2, PHF3, APPL1, KLF12, CLN5, UBR2,
STRN, STX17, SPATA6, SYT15, FNTA, NBEAL1, DYRK2, LYST, ZNF91, ZNF439, ZNF667, USP45, SMG1, KAT6A, QKI, CDKL5, ZNF233, TNRC6A, SMAD9, SCAND2P, NFX1, SMAD2, C4BPB, CCDC146, UTS2B,
ZNF440, RBL2, ANKRD20A19P, PUS7L, GPR155, IREB2, ZNF292, ATAD2B, CTD-2245F17.3, ZNF532, TBCK, DPP8, ICE2, ASH1L, KDM6A, TCEANC2, ATG2B, MTND2P26, ZNF44, ZNF148, FGF13, ZNF234, TIGD1, NPEPPS, ARHGAP42
